Organism: Mus musculus
Source: miEAA, GO Annotations indirect mature

microRNAs (2):
- mmu-miR-34a-5p
- mmu-miR-541-5p

microRNA set: respiratory burst after phagocytosis (GO:0045728)
